GO term: regulation of meiotic cell cycle
Species: Gallus gallus
Database: Gene Ontology annotations
Description: Any process that modulates the rate or extent of progression through the meiotic cell cycle.
Identifier: GO:0051445
Synonyms: meiotic cell cycle modulation; meiotic cell cycle regulation; modulation of meiotic cell cycle progression; regulation of meiotic cell cycle progression; regulation of progression through meiotic cell cycle
Parent terms: is a regulation of cell cycle; is a regulation of reproductive process
Regulates: regulates meiotic cell cycle
Child terms with annotated genes: regulation of meiotic nuclear division (12); positive regulation of meiotic cell cycle (11); negative regulation of meiotic cell cycle (11)
Aspect: biological process
Evidence codes: IBA biological aspect of ancestor; IEA electronic annotation

Genes annotated directly (3):
- SPATA22 (spermatogenesis associated 22): involved in, IBA
- ASPM (abnormal spindle microtubule assembly): involved in, IEA
- CNTD1 (cyclin N-terminal domain containing 1): involved in, IEA

Further genes annotated to more specific terms (23):
CDC25A, CHFR, FBXO43, FBXO5, HORMAD1, HORMAD2, LOC426385, MAPK15, MEIOC, MOS, NPM2, NPR2, PDIK1L, PLCB1, RAD51AP1, RBM46, SIRT2, STK35, STRA8, TRIP13, TTK, WEE2, YTHDC2
